Breast_Mewani06_17genes_raf1
Homo sapiens, GeneSigDB

Table I. Gene expression profile after inhibiting Raf-1 expression using antisense raf oligonucleotide in MDA-MB-231 cells. AS  antisense raf oligonucleotide; L  lipofectin alone; MM  mismatch oligonucleotide; C  untreated cells. aFunction was identified using OMIM

Tissue: Breast
Study organism: Human
Platform: affy_U133A
Source paper: PMID 16465392, Table11

Genes (15):
- ARHGDIA (Rho GDP dissociation inhibitor alpha)
- ASF1B (anti-silencing function 1B histone chaperone)
- BCL2L1 (BCL2 like 1)
- CCL5 (C-C motif chemokine ligand 5)
- EXOC7 (exocyst complex component 7)
- GM2A (ganglioside GM2 activator)
- GNAS (GNAS complex locus)
- HMGA1 (high mobility group AT-hook 1)
- MOCOS (molybdenum cofactor sulfurase)
- PLEC (plectin)
- PRKD3 (protein kinase D3)
- PXN (paxillin)
- PYGB (glycogen phosphorylase B)
- RAF1 (Raf-1 proto-oncogene, serine/threonine kinase)
- SLC16A3 (solute carrier family 16 member 3)
